# TG(20:3(5Z,8Z,11Z)/20:5(5Z,8Z,11Z,14Z,17Z)/22:1(13Z))

Organism: Homo sapiens
Source: Harmonizome dataset HMDB Metabolites of Enzymes
Set type: metabolite
Association: protein-metabolite associations by manual literature curation
Measurement: association by literature curation

Genes (34):
APOA1, APOA4, APOA5, APOB, APOC3, APOE, CD36, CEL, CES1, CETP, CPT1A, CPT1B, CPT2, DGAT1, DGAT2, LIPA, LIPC, LIPE, LIPF, LIPG, LPL, MGLL, MOGAT1, MOGAT2, MOGAT3,
MTTP, P4HB, PLB1, PNLIP, PNLIPRP1, PNLIPRP2, PNPLA3, PNPLA4, SLC27A1

Link: http://www.hmdb.ca/metabolites/HMDB51338
